Organism: Homo sapiens
Source: Enrichr library dbGaP
Set type: genes mapped to variants associated with a trait
Resource: http://www.ncbi.nlm.nih.gov/gap

Genes (9):
ANO6, FKBP1A, MAGI2, RNF141, ASTN2, USH2A, C2orf69, GLDN, MSRB3

Gene set: Apolipoproteins C
